Organism: Homo sapiens
Source: Enrichr library Orphanet Augmented 2021
Set type: genes associated with a disease
Resource: http://www.orphadata.org/

Genes (101):
ANK2, ASIC2, ASTN1, BRINP1, C11orf87, CACNA2D1, CADM3, CADPS, CDH11, CHGA, CHGB, CHN1, COL4A1, COL4A2, CPE, CRMP1, CSRNP3, DCLK1, DGKI, DKK3, DNER, DPYSL3, DST, DZIP1, EDIL3,
FAIM2, FAM13C, FGF14, FMN2, FRMPD4, GAP43, GRIA2, GRIA3, GRIN2A, GUCY1A2, ITSN1, KCNT2, KCTD16, LIFR, LSAMP, MAP1B, MAP2, MAP6, MAPK10, MARK1, MPDZ, NACAD, NALCN, NAV1, NAV2,
NFASC, NLGN1, NMNAT2, NRXN1, NTM, OPCML, PCDH17, PCSK1, PCSK2, PDE1A, PDE1C, PDE3A, PGAP4, PHYHIP, PLP1, PLPPR4, PTPRD, PTPRN, RAB3C, RGS4, RGS7BP, RUNX1T1, SCG2, SCG5, SEMA6D,
SGIP1, SH3GL2, SHC3, SHISAL1, SLC17A6, SLCO1C1, SNAP25, SORBS2, SPOCK1, SST, SSTR1, ST8SIA3, STMN2, STXBP1, TCEAL7, TENM3, THY1, TMEM132B, TMEM196, TMEM35A, TMEM47, TRIM2, TRPM3, UNC5D, VAT1L,
VSTM2A

Set: Obesity due to prohormone convertase I deficiency ORPHA:71528
